# phosphopantothenoylcysteine decarboxylase complex

Organism: Dictyostelium discoideum
Source: Gene Ontology annotations
Aspect: cellular component
Evidence codes: IBA biological aspect of ancestor

A protein complex that catalyzes decarboxylation of 4'-phosphopantothenoylcysteine to yield 4'-phosphopantetheine; this is the third step in the biosynthesis of Coenzyme A. The complex is homotrimeric in many eukaryotes, but is a heterotrimer in Saccharomyces.

Genes annotated directly (2):
- ppcdc (phosphopantothenoylcysteine decarboxylase): part of, IBA
- DDB_G0289551 (hypothetical protein): part of, IBA

Identifier: GO:0071513
Parent terms: is a catalytic complex; part of cytoplasm
